Compound: RO-147437
Species: Homo sapiens
Database: Probes & Drugs

Targets (16):
- GABRA1 (gamma-aminobutyric acid type A receptor subunit alpha1): biochemical pActivity 8.52
- GABRA2 (gamma-aminobutyric acid type A receptor subunit alpha2): biochemical pActivity 8.52
- GABRA3 (gamma-aminobutyric acid type A receptor subunit alpha3): biochemical pActivity 8.52
- GABRA4 (gamma-aminobutyric acid type A receptor subunit alpha4): biochemical pActivity 8.52
- GABRA5 (gamma-aminobutyric acid type A receptor subunit alpha5): biochemical pActivity 8.52
- GABRA6 (gamma-aminobutyric acid type A receptor subunit alpha6): biochemical pActivity 8.52
- GABRB1 (gamma-aminobutyric acid type A receptor subunit beta1): biochemical pActivity 8.52
- GABRB2 (gamma-aminobutyric acid type A receptor subunit beta2): biochemical pActivity 8.52
- GABRB3 (gamma-aminobutyric acid type A receptor subunit beta3): biochemical pActivity 8.52
- GABRD (gamma-aminobutyric acid type A receptor subunit delta): biochemical pActivity 8.52
- GABRE (gamma-aminobutyric acid type A receptor subunit epsilon): biochemical pActivity 8.52
- GABRG1 (gamma-aminobutyric acid type A receptor subunit gamma1): biochemical pActivity 8.52
- GABRG2 (gamma-aminobutyric acid type A receptor subunit gamma2): biochemical pActivity 8.52
- GABRG3 (gamma-aminobutyric acid type A receptor subunit gamma3): biochemical pActivity 8.52
- GABRP (gamma-aminobutyric acid type A receptor subunit pi): biochemical pActivity 8.52
- GABRQ (gamma-aminobutyric acid type A receptor subunit theta): biochemical pActivity 8.52
